Organism: Homo sapiens
Source: Enrichr library Rummagene signatures
Set type: gene sets mined from supplementary tables of open-access papers
Resource: https://rummagene.com/

Labelled up (846):
MARCHF5, HDC, HSD17B7, MAPK8, CCNYL2, LENG1, PDXDC2P, RPGRIP1, SCYL2, KIF1B, SLC26A1, RGS16, KIF4B, STC2, TBC1D23, RAPGEF5, DCC, CHD1, ACOT7, PPM1D, WDR27, ANKIB1, PSG6, ICA1L, NLRP5,
PGRMC1, PANK1, NRARP, SESN3, CGNL1, LBH, ELK1, OXNAD1, ATP1B1, EHBP1, NHERF1, PRKACA, PARP9, SERPINE2, RGS2, SLCO5A1, PCYT1B, ELAVL2, ATE1, VASN, HEXIM1, NPTX2, RPP14, IFT81, CD81,
PPP4R3A, BEX1, CARD6, PTPN4, PSG9, PKP4, GPT2, HBEGF, NDRG1, SLC16A14, RAB6D, LENG8, SLK, CACHD1, SPOP, CAMTA2, PPP1R16B, FGF7, CEACAM5, CCDC69, SRPK2, SLC2A1, NRIP3, TFG, MYO10,
SHPRH, SYNPO, CDKN1A, KLHL12, ATF7IP2, RAB3IL1, NCOA2, GLCCI1, RNF141, ERCC4, SOCS7, TSC22D3, SOD2, ASF1A, DNAJB14, USP19, ZBTB46, SNX11, SLC9A1, RBBP6, SEC63, PKD2, MDH1, DBT, FN1,
PPP3CB, KRT28, LRR1, POU4F1, PISD, GADD45A, PIK3R1, ATF7IP, TRPM3, CAMSAP1, SPACDR, LACTB, CDKN1C, PPP1R12C, MYBL1, CD320, BZW2, UIMC1, CEP170, FKBP5, ALG6, TUBB, TSEN2, ARG2, SLC25A19,
CCND3, USP9X, MAGED1, EPHB3, CADM1, SYT11, IGFBP4, AP1S3, RAB6A, MAP2K3, JAK2, LTBP3, SDHD, CDYL, ORC1, RAB6C, BBC3, ABCC1, ARID4A, GRIPAP1, BCORL1, UBE2D2, FOXJ3, ENSA, EIF5A2,
PLAGL1, HNF1A, CIRBP, MID1IP1, DMRT3, PDXDC1, SUV39H2, ADM, PDK1, DENND2C, IMPA1, CDC14A, SRRM1, FCGRT, PFN4, PBX3, DGKD, USP32, POFUT4, MYO5B, TAF8, FAAH, TIPRL, SESN1, UBE2S,
OAT, WDR44, FADS2, CENPC, INA, RSPRY1, CDADC1, CCNYL1, FKBP11, H2AJ, CYB5B, VPS13A, BCL2L11, PPTC7, GCLC, DUSP10, DIDO1, SETD5, PXN, STXBP1, ID4, KIF5C, CNKSR3, ARHGAP26, MCC,
SLCO4A1, BRD3, NCF1B, MAML1, MBNL3, PSMD9, AXIN2, RNGTT, APPL1, SLC26A3, BCOR, ZIC2, EIF4E3, CAMSAP2, CCND2, STYX, PTPRG, KIFC1, RELL1, PRCP, MAB21L2, SPIN1, ATP10B, GALT, TDRKH,
PCGF6, CRK, UNC13C, SYNGR3, GINS3, BAMBI, DHX9, PSG7, ADARB1, DEPDC5, BMP15, INTS3, SLC4A7, GSPT2, DDX46, PTK2, BTK, ERRFI1, CDK9, ARL4A, RAP2A, NCF1, ELF1, TUBA1A, IER3,
IGBP1C, NPR3, BMI1, DVL1, ANKRD13C, RBSN, DEPDC7, EFNB2, CABP1, CALM3, ABCF2, CIART, MXD1, CCDC9, MSRB3, SOX11, SNAI2, RNF6, CAPRIN1, PRICKLE1, APC, MYCN, AREG, LDHB, HARS1,
TNFRSF19, NR4A2, TSPAN33, QDPR, RBM18, ANGEL2, AKT1, SDC1, PHF21A, GAS2L1, BCAS1, GTF2I, TACR3, DENND4C, CEACAM6, DLST, PNRC1, NPTX1, DZIP3, RBMX, CUL4B, ZKSCAN1, MND1, PDCD4, FIP1L1,
DTX3L, TFDP2, RUNX1T1, SERTAD1, SURF4, PSG3, TMCO2, PAPOLB, METTL3, TLCD5, ARID4B, MAP3K5, POLR3C, ADAMTSL1, GCC2, ZFP36L1, CEACAM1, MNS1, FSCN1, PLS3, GDAP1, PALS1, PRR12, IGBP1, PRKN,
PDE3B, PSIP1, NETO2, EXOC3L2, MBD3L2, SH3KBP1, MPDZ, ATP1B2, SRR, NHSL1, SOAT1, TANC2, SKAP2, DVL1P1, BICD2, PKP3, RCAN3, PTPN12, ARID5A, CTR9, RASL11B, POU3F1, PHLDA1, SEPTIN14, JMJD6,
RAB27A, RAB30, RIPK4, PIK3CD, IFNG, HSP90B2P, SPATA21, CD2BP2, SORBS2, HSD17B12, TMSB4X, MRPL1, PTTG1, TUBA4A, PNN, BEX2, CNNM2, FOXK2, ANKRD17, FZD5, CCNYL3, NFXL1, THAP11, CENPF, HSPA5,
TERF2, RAPGEF6, ORC2, SEMA7A, KLHL6, ZDHHC20, KLHDC1, ICMT, SLC16A13, TDRD9, SLC43A2, STMN1, WIPI1, MAGI1, CEBPZ, KLC4, KCNN2, RCN2, CYB5R3, RNF170, NR2F2, ANKRD54, BAHD1, HIRA, RAB43,
TBC1D1, ASF1B, GDA, TRIM44, TAF3, PDGFRL, RPP25, CD55, DAAM1, ACBD5, UCHL1, MLLT10, MPC2, GGNBP2, BCL9, SKP2, PHF14, XPO7, TIPE2, SGSH, RALBP1, RASSF3, DHDH, HIC2, ZCCHC2,
TMEM161A, MARCHF8, ARSK, MARCHF9, RAD17, LEF1, ITPR2, TUFM, SCP2, IGFBP3, LYSMD1, HSP90B1, CD163, ICAM1, SESN2, RWDD2A, ENC1, PPP3CC, TNPO3, MACO1, CRTC2, PSG8, GJA10, CCPG1, RAB19,
TBC1D12, GLIS2, ABCF2-H2BK1, TPR, BNIP2, SLC16A10, NFAT5, LRBA, RAB4A, NEUROG2, LIN54, INTS6L, EGR1, RIC3, GADD45GIP1, TAF10, MTERF4, FBXL16, MBD3L2B, RGN, HCCS, TERF2IP, NFIX, GPRASP1, MICU1,
CARHSP1, REEP6, POU2AF1, FPGS, EFNB3, SIAH2, SLC20A2, MXI1, ZC3H7A, MYNN, BPIFC, FZD7, SAP30, DUSP7, MOGAT1, BTAF1, SLC25A38, OGT, CNN3, JUN, YBX2, NFE2L2, CEACAM7, SKI, POLE4,
CNP, ZFP36L2, DGKE, UBE2W, NCF1C, USPL1, SERPINI1, DUSP1, LYSMD4, HERPUD2, DDX10, STXBP5, BNC2, PTMS, ANKRD44, KCNC3, TCTA, TMCC3, CDH3, EMC6, HTATSF1, ADCY2, NPEPPS, GNAI1, MBD3L5,
LIMCH1, THOC1, ZNF276, TPBG, PLEKHA1, TGS1, MAD2L2, PIK3R3, TRIB3, LRIG1, SEPTIN6, TRIM56, AARD, CDO1, AIFM1, DOCK9, TENT5C, B4GALT6, RB1, MAPKAPK3, NOL8, BAIAP2, PCDH8, BTG1, ARFIP1,
SNN, HMGN3, DDX50, CALM1, CDC25B, FRAT2, ERN1, UBE2G2, GNB4, ATP7A, ENO1, KMT2E, MAN2A2, VGF, MBD5, NEFL, IGF2BP3, SPZ1, NOTCH3, ZMYND11, FNDC4, EPC1, CDC42SE2, P3H1, DYRK3,
STK40, PTGER4, HNRNPDL, AKAP9, PIGN, RABGEF1, KCTD6, SLC52A2, BRDT, SBNO1, RHOBTB2, STK10, DUSP22, KIF2C, ZMYM5, RAMP3, CDK5R2, PRR18, TPST1, BTG2, HSPA1L, SLC6A9, ZSWIM5, MRPS6, PACSIN2,
RAB31, ARHGEF3, TGIF1, SLC25A42, ARL3, OGA, TPP2, TPI1, RPS6KA6, SCAMP1, MAPKBP1, SLC25A30, MARCHF3, PEG3, GMEB2, UBN1, STAU1, RBM39, ANTXR1, BBS4, GFPT1, ROCK1, KIF4A, SPRY4, AUTS2,
B3GNT2, FBXW2, PRKDC, TRIM41, DDX31, FOSL2, INSIG1, MATR3, ROBO1, EDEM1, TEC, FBXL12, LAMP2, SLC25A28, HECTD2, BAZ2B, LRRFIP1, BSCL2, EPS8, MBD1, SLC39A6, CTPS2, JAM3, BTG3, DST,
ADCY7, APBB2, SLAIN1, PCF11, ZFP36, PKM, RAB34, PELI1, SNTA1, MARVELD1, CSDC2, IRF1, DLG5, SLC12A6, COMMD3-BMI1, HLTF, HSD17B11, RNF43, CEBPB, SHB, HIF1A, BCL7C, MKNK2, UNC5B, SERF2,
RHBDL3, SLC10A6, WIPF1, CKAP5, TSLP, PTTG2, HABP4, PRKCD, CXCL16, ARIH1, MYOM2, MEPCE, TRIM25, UGDH, IER5, DNPEP, MED25, FGF1, UBE2A, MYH9, EZH1, PSG1, PLK2, FZD4, RNF20,
RRM2B, RASL11A, RNF8, PSG4, RAI14, FAT3, FEM1B, ARMC9, COLGALT2, CS, TNFRSF13C, UPK1A, CD164, FGF5, PGK1, PDZD2, NABP1, PHF20, APLP2, SGPL1, ADAMTS19, CITED2, CLSPN, SLC52A1, SLC5A3,
GLIS3, TOMM34, CHRAC1, HM13, CD24, RNF103, RAPGEF2, SYNJ2BP, TNRC6C, TAF9, FXR2, DDX27, MAFF, TMEM158, HS6ST2, CHSY1, HSPA2, CPSF6, FYCO1, ADH7, WDR70, RWDD4, MAN1A2, RFX2, ANKRD11,
SPTY2D1, CTTNBP2NL, IARS1, AHNAK, ARHGDIA, TTBK2, GABRP, SEC61A1, DOCK1, RDX, SGTB, ELK4, RBM12B, CATSPER2, UBFD1, CDH2, PROCR, SAXO6, RND1, MBD3L4, TUBB2B, DYNLL2, CLTB, PRPF38A, MPV17,
PLCB1, ZFAND5, SYCP3, USP6, CEP95, PTGER3, RASGRP4, CUL3, CASP3, RHOBTB1, POLR3E, ACBD3, NANOS1, MBD3L3, LTB, MLLT3, CDCA7L, ZC3H13, ENDOD1, NDRG4, LMAN2L, SLC25A33, MAT2B, STARD7, CYFIP2,
PCP4L1, PLEKHA3, KIF3C, PDCL, SNAPC3, FMR1, LRRC45, NR6A1, LRP6, WAS, SAT2, PMAIP1, PTTG3P, FBXO45, TLCD3B, NECTIN3, MEIS2, ELAVL3, LRRC15, SDCBP, TWNK, SFI1, EBAG9, SPAG5, PDS5B,
THAP12, LIMA1, CPD, KLHL8, AEBP2, TOB2, PRMT6, SLC29A2, UTP15, CBX4, CDC27, PREP, NPPC, TCF15, TNFRSF12A, PIK3IP1, DDIT4L, HELB, DRC9, PLEKHA7, MMP19

Gene set: PMC3564263-msb201265-s13.xls-Oct4 Up-PGM2L1
Study: PMC3564263
